Relations of Homo sapiens ARHGEF39 in MSigDB transcription factor motif sets, through Pathway Commons

ARHGEF39 has its expression controlled by SP1; STAT5A; STAT5B; ZEB1.